EPHB1 (EPH receptor B1)
Homo sapiens, KEA3, GTEx.coexp library

Content: genes co-expressed with the kinase across GTEx samples

Co-expressed genes (300):
MADD, PPM1H, CELF4, PHYHIP, ADD2, POLR3F, DNM1, SPTBN4, LMTK3, PRKCZ, PSD3, CAMKK2, FSD1, ZIC3, GRID2, STX1B, HRH3, CLVS1, CLASP2, ABHD8, NDRG4, GPR19, PRRT1, RNFT2, TSPAN7,
SYT11, FRRS1L, LHFPL4, CAMTA1, IGDCC3, CNTN1, PPFIA4, ATP2B3, SHF, GPR137C, KLC1, PSD2, GPHN, CA10, ENO2, CPE, FUT9, PCLO, KIAA0319, SLC8A2, ADGRL1, LSAMP, MAPK9, SRGAP3, ADAM22,
MYT1L, SCN2A, CACNG7, CRTC1, IQSEC2, CACNA1B, ZNF653, MYT1, RAB3IP, RIT2, SYT4, ADGRB3, NEUROD2, CYFIP2, MMP24, LINC01963, TRIM46, OPCML, CCDC106, PRRT3, UBAP1L, CAMK1D, OR1F1, RNF112, TRIM67,
FSTL5, ACSL6, TMEM161B-DT, ELAVL3, APBA2, NDST3, JPH4, FAM131B, NRXN2, TMEM178A, CDK5R1, KCNC1, CAMK2B, KLC2, SH3GL2, SAMD14, CLSTN1, GPR158-AS1, GABBR1, AP3B2, CNKSR2, MIR9-3HG, KIF1B, CADM1, NTM,
GALNT13, KCTD8, RIPPLY2, SNN, ASIC3, ATP2B2, CAMK4, HTR5A, LINC01516, ATP6V1G2, CALN1, CAMKK1, TSPAN5, GOLGA7B, FBXO44, GABRB2, MAPT, SEZ6, LRRC3B, NDRG3, CACNG2, PAK5, ATP6V0E2, TMEM145, LINC01284,
CCSAP, ADAM11, NMNAT2, GDPD1, GRIN2C, FABP7, TRIM17, FOXRED2, ZBTB18, SNAP25, PPP3CA, C20orf203, SMIM13, DLG4, CALM1, SV2A, PVALEF, TCEAL5, CLVS2, GABRD, CARMIL3, DGCR5, VPS26B, SLC1A6, UNC13C,
TMEM132E, GPR12, PLK5, GPR162, BRINP1, TEF, GRM1, ZNF534, MAPK8IP2, ACTL6B, SYNGR1, SYT2, MEGF11, CPNE6, TFAP2E, CASKIN1, CCDC177, ST8SIA3, STXBP5L, CACNB4, UNC80, IQSEC3, SRRM3, SPTAN1, CA11,
SAMD10, NDP, RPS6KL1, SRRM4, FAM171A2, ZFYVE28, GAS7, ZIC5, TRPM3, TTBK1, REEP2, GALNT9, ASIC1, GPM6A, KCTD2, DNM3, ATP1B2, CDH10, GDI1, PHEX-AS1, LINC00641, APC2, DPP6, EFR3B, BEND6,
ACAP3, ABCG4, STXBP1, RBFOX3, ATP6V0A1, GNAO1, HTR5A-AS1, ARK2C, PDZD7, DIRAS2, PAX6, CNNM1, CPT1C, DISP2, TRIM9, CELF5, IGLON5, AMER3, ANK2, DENND6B, PURG, OIP5-AS1, DLGAP3, SYT9, RUNDC3A,
SPOCK2, GPR158, KCNJ9, KCNA2, SEPTIN3, SLC12A5, CORO2B, KCND2, BTBD17, CDH22, ALDOC, KNDC1, RGS7, NEURL1, PANX2, SALL2, PRRT2, CADM3, GPR83, CDH18, FAM234B, VSX1, ASPNAT, CPLX2, SLC35F4,
RTN4R, ANKRD13B, KIFC2, SCN2B, SNAP91, TMEM151B, BSN, NPTX1, SLC35F3, LGI1, RALYL, YPEL4, CEND1, RHBDL1, PPP2R5B, PTPRR, ASPHD2, RASGRP1, KCNT1, RIMS1, TMEM240, KCNQ2, KCNK9, ANK3, C14orf132,
KIAA0513, GRIPAP1, TIAM1, B3GNT4, PCDHGC4, KCNA1, FAM241B, SYT3, IGSF21, GRIA4, TUBB4A, B4GALNT1, AGAP2, VPS53, GRIK2, LZTS3, MAGEE2, SLC25A41, CPLX1, GRIN1, PDZD4, MIR9-2HG, TMEM266, CRB1, SBK1
